# Cannabis-Related Disorder

Organism: Homo sapiens
Source: DisGeNET, all sources
Class: Mental or Behavioral Dysfunction

Score 0.3 or more (10):
AKT1, CALM1, CALM2, CAMK2B, SCARB1, CNR1, FDFT1, ABCB1, APOL2, GCC1

UMLS: C0236735
